microRNA set: ARFGEF2
Species: Homo sapiens
Database: miEAA, miRTarBase mature

microRNAs (13):
hsa-miR-20a-5p, hsa-miR-32-5p, hsa-miR-329-5p, hsa-miR-335-3p, hsa-miR-484, hsa-miR-539-5p, hsa-miR-552-3p, hsa-miR-5696, hsa-miR-579-3p, hsa-miR-664b-3p, hsa-miR-766-3p, hsa-miR-92a-3p, hsa-miR-92b-3p
